NR2F1 (mouse)
Mus musculus, Enrichr library TRANSFAC and JASPAR PWMs

Set type: genes with a predicted binding motif of a transcription factor near the promoter
Resource: http://jaspar.genereg.net/html/DOWNLOAD/

Genes (1019):
0610030E20Rik, 1110004F10Rik, 1600012H06Rik, Septin2, 2310002L09Rik, 2810459M11Rik, 3830403N18Rik, Septin4, 4921524L21Rik, 4932414N04Rik, 4933402N03Rik, 4933405O20Rik, 5430402E10Rik, 6430548M08Rik, 6430550D23Rik, 9930012K11Rik, A1bg, A1cf, AA986860, Aadacl3, Abcb9, Abcc2, Abcg4, Abhd15, Ablim1,
Acad10, Acbd7, Aco2, Acod1, Acsl4, Acsm2, Acvr1c, Adam3, Adamts7, Adcy2, Adh4, Aff2, Aff4, Afg3l1, Agtpbp1, Agxt, Ahsa2, Ahsg, AI480653, Akap11, Alkal2, Alms1, Amdhd2, Amer1, Amer3,
Amy1, Anapc16, Angpt1, Ankrd11, Ankrd50, Anln, Ano8, Anp32e, Antxrl, Ap2a2, Apoh, Apol10a, Apol7b, Apol7c, Apol7e, Apom, Appbp2, Arf6, Arhgap1, Arhgap42, Arhgap44, Arhgef12, Arln, Arpc2, Asb1,
Asb12, Ascl1, Asns, Asphd2, Asxl3, Atf1, Atg5, Atn1, Atp13a2, Atp2a2, Atp5f1c, AU023871, Avpi1, Awat1, AY761184, B630019K06Rik, Batf3, BB014433, BC004004, BC013529, BC017612, BC031181, BC048599, BC080695, BC117090,
Bche, Bcl11a, Bdnf, Bex6, Bhlhe40, Bicra, Bloc1s5, Bltp2, Bpifa6, Brinp3, Brme1, Btg1, Btla, C1qtnf5, C1qtnf7, Ca1, Ca3, Cabp5, Cacng2, Calm2, Calm3, Camk1, Camta1, Capn10, Capza2,
Capzb, Cbx7, Cby1, Cc2d1a, Ccdc124, Ccdc162, Ccdc167, Ccdc170, Ccdc185, Ccdc186, Ccdc54, Ccdc88b, Ccdc91, Ccl19, Ccna2, Ccndbp1, Ccr2, Ccr6, Cct6a, Cct7, Cd109, Cd200r1, Cd209b, Cd274, Cd300ld3,
Cd4, Cdc42bpg, Cdc42ep2, Cdc42ep5, Cdh19, Cdh23, Cdkn1a, Cdon, Cdrt4, Cemip, Cenpf, Cep250, Chlsn, Chml, Chrac1, Chrna7, Cimip2c, Cisd3, Ciz1, Clca4a, Clca4c-ps, Clcnkb, Cldn14, Cldn19, Clec10a,
Clec2g, Clec2h, Clhc1, Clic4, Clip4, Clp1, Cmtm4, Cnot6, Cntnap2, Col9a3, Cops4, Cops6, Cpsf3, Cr1l, Crhbp, Crip1, Cry1, Cttnbp2, Cul4b, Cxadr, Cxcl14, Cxcl9, Cyb561a3, Cybb, Cyld,
Cyp11b1, Cyp11b2, Cyp2a4, Cyp2a5, Cyp2d11, Cyp2d9, Cyp2j11, Cyp2j7, Cyp3a16, Cyp3a44, D3Ertd751e, D630039A03Rik, D7Ertd443e, Dab2ip, Dapl1, Dcaf5, Dcdc2b, Dclk1, Dclk2, Ddx39a, Ddx54, Decr2, Def6, Defa29, Defa38,
Defa42, Defa43, Defb18, Defb33, Defb42, Dennd1b, Depp1, Dera, Dgke, Dlgap2, Dlk2, Dlst, Dmkn, Dnai7, Dnajb2, Dnajc25, Dnal4, Dner, Dnpep, Dntt, Dock5, Dolpp1, Dpp10, Dpp9, Dscam,
Dtwd2, Dusp1, Dusp28, Dut, DUXBL, Duxbl1, Dynlt1a, Dynlt4, Dyrk3, Ebp, Ebpl, Eci2, Eef1e1, Eif1b, Eif3k, Eif3l, Eif4a3, Eif4ebp1, Eif4g2, Elavl2, Elof1, Elovl2, Eml1, Entrep1, Epha8,
Ercc4, Ergic2, Esp23, Eva1a, Evl, Exosc6, Exph5, F11, F830016B08Rik, F830045P16Rik, Fabp12, Fam111a, Fam161a, Fam174b, Fam236f, Fam98a, Fancd2os, Fau, Fbln2, Fbxo4, Fbxo47, Fcnb, Fiz1, Fkbp15, Fli1,
Fndc8, Fnip2, Foxi2, Foxn3, Fshr, Fzd1, Fzd5, G6pc2, Galnt5, Galr3, Gapvd1, Gatad2b, Gatb, Gatd3a, Gcnt1, Gcnt3, Gdf5, Gfap, Gid4, Glra3, Gm10665, Gm10670, Gm13040, Gm13043, Gm13057,
Gm1322, Gm14744, Gm16451, Gm4841, Gm4861, Gm5124, Gm5148, Gm5886, Gng13, Gnrhr, Golga7, Got1l1, Gpat2, Gpatch2l, Gpbp1, Gpm6b, Gpr158, Gpr3, Gpr65, Gprin1, Gramd1c, Grhl1, Grifin, Grik4, Grin3b,
Grk3, Grm4, Grxcr2, Gsta3, Gstk1, Gstm1, Gstm3, Gtf3c6, Gtpbp3, H1f6, H2-Q2, H2-T23, H2ac13, H2bc22, H2bc27, H4c8, Hbb-y, Hbp1, Hdac10, Hdac7, Heatr9, Herc1, Hexa, Hivep3, Hmgcr,
Hmmr, Hnrnpm, Hoatz, Hoga1, Hook1, Hoxa4, Hoxc4, Hoxc8, Hpdl, Hpse, Hs6st3, Hsd17b6, Hsf1, Htr5b, Id1, Ifit3, Ifnb1, Ifne, Igbp1b, Igdcc3, Igfbpl1, Igtp, Ikbkb, Il10ra, Il12b,
Il1rn, Il24, Il33, Il6st, Immp1l, Inpp5e, Insl6, Ints12, Iqcf6, Iqcm, Iqsec1, Iqub, Isl1, Itga8, Itgad, Itgb6, Itm2a, Itpr2, Jam2, Jazf1, Katna1, Katnal2, Kcmf1, Kcng1, Kcnj4,
Kcnk4, Kcnq4, Kcns1, Kdm1b, Kdm3a, Kdm3b, Kif18a, Kif4, Klhl36, Klhl41, Kmt2b, Kmt2e, Kng1, Kng2, Krt16, Krt24, Krtap22-2, Krtap31-3, Krtap5-2, L3mbtl2, Lamp1, Larp6, Lbr, Lce1l, Lce3b,
Lcn11, Lcn6, Lcn9, Ldoc1, Lekr1, Lhb, Lilra5, Lime1, Limk2, Lingo2, Lmna, Lmx1b, LOC100504323, Lpar3, Lpp, Lrrc42, Lrrfip1, Ltb4r2, Ly6d, Ly6g6c, Ly96, Lyl1, Lypd2, Lyz3, Magea4,
Mageb5, Bap1, Magi2, Manf, Map2, Map3k19, Map4k1, Mapk8ip2, Mapkbp1, Matr3, Mcf2l, Mcm5, Mcrip1, Mdc1, Mdfic, Me2, Med28, Mef2c, Megf10, Mettl15, Mettl2, Mfrp, Mgl2, Mgst3, Micos10,
Mill1, Mims1, Mindy4, Mkln1, Mlf2, Mlph, Mmp11, Mmp15, Mocos, Mok, Mphosph9, Mrgprx1, Mrpl49, Mrps11, Ms4a13, Msh3, Mtch2, Mtif2, Mtss1, Mvb12b, Mvd, Myadml2, Mybpc3, Myh6, Myl12a,
Myo7b, Napa, Narf, Ncf4, Ncoa1, Ndufa3, Neto1, Neurl1a, Neurl3, Neurod6, Nfic, Nfil3, Nhlrc3, Nifk, Nkain1, Nkap, Nkd1, Nkpd1, Nlrp10, Nmrk2, Nnat, Nolc1, Nop58, Nps, Nr0b2,
Nr2c2ap, Nrxn1, Nrxn2, Nsd1, Nt5c2, Nudt15, Nudt16l2, Nudt18, Numb, Nxph2, Oip5, Onecut3, Or10am5, Or10g9, Or10j3, Or11j4, Or1e1f, Or1f19, Or1j1, Or1j15, Or1o1, Or2ag13, Or2ag18, Or2h2, Or2t26,
Or2y1, Or2y12, Or2y17, Or2y1c, Or2y8, Or4a75, Or4c11, Or4c126, Or4c15, Or4c15b, Or4c52, Or4f14d, Or4g16, Or4k15, Or4k15b, Or4k15c, Or4k36, Or4k41, Or4k77, Or4m1, Or4n4, Or51h1, Or52ab7, Or52p1, Or52s1b,
Or52x1, Or56b2j, Or5al7, Or5ap2, Or5b116, Or5b118, Or5be3, Or5d14, Or5d20, Or5d36, Or5j3, Or6b9, Or6c69c, Or6f1, Or6n1, Or7e177, Or7g21, Or7g34, Or8b38, Or8b44, Or8b52, Or9q2, Oscar, Osgepl1, Otulin,
Ovol1, P2rx1, Pak3, Panx1, Paox, Paqr6, Park7, Parp12, Pbsn, Pccb, Pcdh12, Pcdhga10, Pcdhga6, Pcgf6, Pcmt1, Pcp2, Pdilt, Pdk4, Pdzd11, Peg10, Pex11b, Pex11g, Pex2, Pfkfb3, Pfkm,
Pfn3, Pgbd5, Pgcka1, Pgr15l, Phactr2, Phf13, Phf19, Phf7, Phkb, Piwil1, Pklr, Pld1, Pld6, Plekhh2, Pln, Plpp2, Plppr4, Plscr2, Pm20d1, Pmm1, Pnkd, Potefam3a, Potefam3e, Pou2af1, Pou5f1,
Ppef1, Ppfibp2, Ppib, Ppm1h, Ppp1r27, Ppp3cc, Ppt2, Pramel24, Pramel31, Pramel3a, Prdx3, Prkca, Prmt9, Prol1, Proser1, Prpf31, Prr23a1, Prrt1, Prss1, Prss1l, Prss2, Prss28, Prss40, Prxl2c, Psca,
Psmb1, Psmd7, Psme3, Ptcra, Ptpn2, Ptpn22, Ptprf, Pttg1ip2, Pxdn, Rabgap1l, Rabggtb, Rad51d, Rad52, Rae1, Rai2, Ramp3, Raph1, Rasl12, Rasl2-9, Rbm10, Rbm25, Rcan1, Rcan3, Rdh12, Rem2,
Retnlb, Rev3l, Rexo5, Rfk, Rgr, Rgs13, Rgs22, Ripk3, Ripk4, Rita1, Rnase2a, Rnd1, Rnf135, Rnf157, Snurf, Rnft2, Rnpepl1, Rorc, Rpa3, Rpl14, Rpl39l, Rpp38, Rps18, Rptor, Rragb,
Rrn3, Rsad2, Rtn3, Runx1t1, Rwdd1, Rxylt1, Sbp, Sbsn, Cd36, Scn1a, Sdhc, Sdr42e1, Sele, Sell, Sergef, Serpina3c, Setbp1, Sgip1, Sgo1, Sgsm2, Shc1, Shfl, Siah2, Sipa1l1, Sirt4,
Skint5, Slc16a2, Slc18b1, Slc23a2, Slc24a2, Slc25a13, Slc25a26, Slc25a3, Slc26a1, Slc31a1, Slc34a3, Slc35b4, Slc38a2, Slc39a11, Slc39a2, Slc39a8, Slc3a2, Slc43a2, Slc45a3, Slc45a4, Slc4a1ap, Slc5a12, Slc6a13, Slc8a3, Slco4a1,
Slco6c1, Slfn3, Slitrk2, Slk, Smc6, Smim24, Smpdl3b, Smpx, Sms, Snapc2, Snrpb, Snrpn, Snw1, Snx19, Snx24, Sod2, Sorl1, Sowaha, Spata20, Spata31e2, Spata31e5, Spata6, Spata6l, Spats1, Spin2d,
Spink12, Spire1, Sppl2a, Srbd1, Srxn1, Ssc5d, St7l, Stac, Stag2, Stat2, Stfa3, Stk24, Stra8, Sugp2, Sugt1, Sult1b1, Sult1e1, Supt4b, Supt6, Svs3a, Svs3b, Synb, Sync, Syne1, Synpo2,
Sytl3, Taar1, Tars2, Tas2r102, Tas2r106, Tas2r118, Tatdn1, Tbc1d19, Tbp, Tcaf1, Tceal7, Tctn2, Tdg, Tdrd9, Tent5a, Tes, Tescl, Tex19.1, Tex22, Tex24, Thada, Thrb, Tiam1, Tinagl1, Tiparp,
Tipin, Tktl1, Tktl2, Tlcd4, Tmem138, Tmem171, Tmem207, Tmem216, Tmem63b, Tmem92, Tmem9b, Tnfaip6, Tnfrsf17, Tnfsf14, Tnip1, Tox2, Tpd52, Tpmt, Tpo, Tprg1, Tpt1, Traip, Trerf1, Trhde, Trim10,
Trim13, Trim31, Trim39, Trmt10a, Trmt13, Trmt9b, Trp53i13, Tspan12, Tspan4, Tsr1, Ttc29, Ttf1, Ttpal, Tubb5, Txndc5, Tyw2, Tyw5, Uba1y, Ube2l3, Ube2q2, Ube4a, Ubr5, Ubtf, Uck2, Unc5b,
Upf2, Usp26, Usp39, Usp45, Usp53, Uty, Vamp2, Vcf2, Vdac1, Vmn1r101, Vmn1r104, Vmn1r107, Vmn1r113, Vmn1r114, Vmn1r117, Vmn1r119, Vmn1r126, Vmn1r128, Vmn1r129, Vmn1r130, Vmn1r135, Vmn1r137, Vmn1r143, Vmn1r149, Vmn1r152,
Vmn1r155, Vmn1r158, Vmn1r163, Vmn1r165, Vmn1r178, Vmn1r240, Vmn1r241, Vmn1r243, Vmn1r245, Vmn1r247, Vmn1r249, Vmn1r250, Vmn1r253, Vmn1r255, Vmn1r258, Vmn1r260, Vmn1r75, Vmn1r76, Vmn1r93, Vmn1r95, Vmn2r114, Vmn2r23, Vmn2r67, Vmn2r72, Vps45,
Vps54, Vrtn, Vsx1, Washc1, Wdpcp, Wdtc1, Wfdc1, Wfdc8, Wnt2, Wnt8a, Xlr, Xpo7, Xrcc2, Xylb, Ykt6, Zbtb11, Zbtb20, Zbtb38, Zcchc14, Zcchc7, Zeb2os, Zfc3h1, Zfp13, Zfp157, Zfp185,
Zfp212, Zfp280c, Zfp37, Zfp385c, Zfp395, Zfp446, Zfp455, Zfp563, Zfp607b, Zfp811, Zfp865, Zfp866, Zfp92, Zfp961, Zfyve27, Zkscan1, Zscan10, Zscan30, Zyg11a
